Disease: Ischemia
Species: Homo sapiens
Database: Comparative Toxicogenomics Database
Identifier: MESH:D007511

Marker or mechanism genes (21):
- ACTA2 (actin alpha 2, smooth muscle): PMID 19458120
- ADORA1 (adenosine A1 receptor): PMID 18950269
- ADORA3 (adenosine A3 receptor): PMID 7774659
- AVP (arginine vasopressin): PMID 10440088, 2139164
- BAX (BCL2 associated X, apoptosis regulator): PMID 15172883
- CD68 (CD68 molecule): PMID 19458120
- CKM (creatine kinase, M-type): PMID 21912612
- CP (ceruloplasmin): PMID 15668637, 18091701
- CXCL12 (C-X-C motif chemokine ligand 12): PMID 18227068
- CXCR3 (C-X-C motif chemokine receptor 3): PMID 12517959
- CYCS (cytochrome c, somatic): PMID 15172883
- EGR1 (early growth response 1): PMID 12468449
- IL6 (interleukin 6): PMID 18091701
- MAPK9 (mitogen-activated protein kinase 9): PMID 19667931
- OXT (oxytocin/neurophysin I prepropeptide): PMID 10440088
- PCNA (proliferating cell nuclear antigen): PMID 19458120
- REN (renin): PMID 3915608
- S100A4 (S100 calcium binding protein A4): PMID 19458120
- SERPINH1 (serpin family H member 1): PMID 19458120
- TP53 (tumor protein p53): PMID 15172883
- XDH (xanthine dehydrogenase): PMID 22688000

Therapeutic target genes (7):
- SST (somatostatin): PMID 18624922
- SOD2 (superoxide dismutase 2): PMID 11328670, 18227068
- NOS3 (nitric oxide synthase 3): PMID 15036356
- PLAU (plasminogen activator, urokinase): PMID 15557913, 8662173
- PPARG (peroxisome proliferator activated receptor gamma): PMID 12468449, 24433871
- SOD1 (superoxide dismutase 1): PMID 10698074
- HMOX1 (heme oxygenase 1): PMID 15036356, 19667931
